VSX2 (visual system homeobox 2)
Homo sapiens, ChEA3 tissue library, lung

Content: genes co-expressed with the factor in samples of this tissue

Co-expressed genes (300):
RAF1P1, CDY3P, CCNG2P1, SSX9P, DEFB121, RP11-485B17.10, ZNF736P8Y, RP11-511B23.4, OR4A44P, RP11-421N10.1, AC083760.1, MTCO1P43, CASP1P1, RP11-58H15.3, TCEA1P1, RP11-684B20.1, RP11-285A15.1, RP11-218E15.1, RP5-1033K19.2, MTATP6P14, DPRXP7, TOMM22P5, RP4-800G7.3, PRR32, BRK1P2,
USP9YP35, RP11-332E19.1, OR10Q2P, RPL37P21, CRYGGP, RPS28P1, KRTAP19-11P, RP11-346K17.3, NDUFB2P1, CIAO2AP1, RP11-528A4.3, RP11-707M1.7, RP13-577H12.3, RPL30P9, KRTAP10-11, KRTAP19-8, RP11-321E2.7, H1-8, OR5AN1, TGIF2LY, RP11-136I13.2, TAAR4P, OR8S21P, OR8H3, MTND2P7,
TUBB8P5, SFPQP1, AC132479.4, POLR3KP1, FAM90A16, OR5D3, OR5AC2, OR2H4P, TBC1D3P4, RP11-281O15.2, DPPA5P2, CTC-451A6.5, RP3-425C14.7, RP1-92C4.1, OR5D18, CDRT15P10, RP5-1108M17.5, RP11-467J12.3, CCNJP1, RBMY1A3P, RP3-508D13.1, OR4C4P, OR1F12P, RANP7, CEACAMP4,
RP11-15D14.1, PCMTD1P1, RP11-119H12.1, MTND4P3, UBE2WP1, RFPL4AP7, HNRNPA3P13, NIPA2P5, CTD-2183H9.7, TRIM53CP, AC009237.5, RP11-294C11.10, RP1-180M12.1, USP9YP14, AC062016.1, OR6Y1, PGAM1P1, CTC-436K13.4, OR10A5, USP9YP13, FAM90A23, OR7E33P, RP11-74D3.2, RP11-46D6.4, UTS2,
RP11-144M17.1, OR13C6P, RP11-323C15.1, AC011515.2, PRAMEF11, AC006026.1, RP13-313G19.2, OR7E145P, AC008264.4, CTD-2516K3.3, PRELID3BP6, RP11-747I9.1, KRTAP4-3, RPS7P6, RP11-504E21.1, CTC-523E23.10, RP11-561N12.8, OR5J2, KRTAP10-10, MED15P5, GOT1L1, RPL30P3, IFNA21, RP11-126D17.1, VDAC2P1,
RP11-113D19.9, RBMY2TP, RP11-119H12.4, RP3-378P9.2, CDC42P5, RPUSD4, OR7C1, OR4A21P, RP11-578F21.2, COPS8P3, OR51F1, LYPLA2P3, RP11-231I13.2, RP11-347H15.1, OR8B12, RP4-700A9.1, ENO1P3, HMGB1P30, SERPINA13P, MYF6, AC093166.2, RPS17P15, CTC-320C6.1, IMMP1LP1, RP11-386B1.1,
RP11-592H6.3, RGPD3, ACTG1P13, RP1-95L4.2, HSPD1P15, RP11-209D20.2, PGCKA1, NACAP5, IGLON5, RP11-986E7.2, OR7E106P, OR8F1P, RP11-698E18.1, RP11-41L14.1, UBE2D3P1, ADIPOR1P1, CTC-394G3.2, RP13-619I2.2, RP11-14K2.1, ZNF705CP, TMEM167AP1, USP17L13, RP11-301G19.2, MRGPRX3, OR1E1,
PRAMEF2, WHRN, RPL7P28, AC016908.1, MGAT2P1, CTD-2015B23.2, SIGLEC20P, RPL3P11, RP11-349G13.3, RGPD4, BEND3P2, NKAIN3, KATNBL1P1, RP11-203F10.1, RP11-502M1.1, RPS20P10, HMGB4, AC019129.1, PIEZO1P2, RP1-197J16.2, PHB1P18, HSFY3P, SNX19P1, RP1-136J15.5, RP11-1072N2.2,
AC002366.3, RP11-114H24.2, TBPL2, RP1-303A1.1, RPL5P2, MMD2, RP11-572P18.2, TP53AIP1, RP11-46I1.2, AC133141.1, AC012314.19, RPS20P21, OR4F17, CYP4F27P, RP11-157L10.1, THAP12P2, AC069213.4, ART2BP, RP11-458F8.1, ABC12-47964100C23.1, OTOP2, OR2A13P, RPL23AP38, VCF1, VN1R38P,
RP11-384D10.1, RBMXP4, PPY2P, USP9YP2, MARK2P6, AC005786.3, RP4-591B8.2, SLC17A2, RP11-38O14.5, SLC2A13P1, NOBOX, GPX5, CTD-2336O2.2, RPS5P3, MTCO3P38, CTC-512J14.7, MRGPRX2, OR2V1, GHC-1077H7.2, MTND2P13, RP11-432F4.2, RP11-25J3.2, RP11-383G6.4, OFD1P8Y, RP11-546B8.6,
TNFSF4, HDAC1P1, RP11-758H6.1, BTF3P10, FFAR1, BRD7P6, CH17-164J11.1, TKTL2, CLUHP11, TUBB1P1, KRTAP19-1, RPL7AP31, OR7E102P, RP1-253B10.2, ZNF587P1, GDNF, YTHDF1P1, RP11-126O22.10, CYP4F10P, GNG4, GXYLT1P5, AL645728.1, AKAP4, RP11-339F13.2, HDGFL1,
RP11-748H22.2, OR5P1P, RGPD8, RPL23AP62, RP11-164N20.2, CTB-179I1.1, TRGJP1, ZSCAN20, RP11-404G16.2, PSAT1P2, RP11-386I23.1, ASTE1, KLC3, JMJD6, RPL15P21, GTF2F2P2, RP11-129B9.2, RP11-46D6.5, DCAF8L1, AC023271.1, MARK2P9, VENTXP7, RP11-497J7.4, RP11-49G2.4, CDY18P
